POPDC3 (Homo sapiens): relations recorded in MSigDB transcription factor motif sets

POPDC3 has its expression controlled by FOXO4; HSF1; JUN; MAFG; VSX1.